# astrocyte cell migration

Organism: Bos taurus
Source: Gene Ontology annotations
Aspect: biological process
Evidence codes: IEA electronic annotation; ISS sequence or structural similarity

The orderly movement of an astrocyte, a class of large neuroglial (macroglial) cells in the central nervous system, the largest and most numerous neuroglial cells in the brain and spinal cord.

Genes annotated directly (2):
- CCL2 (chemokine (C-C motif) ligand 2): involved in, IEA
- CCL3 (chemokine (C-C motif) ligand 3): involved in, IEA; ISS

Identifier: GO:0043615
Synonyms: astrocyte migration; astrocytic glial cell migration
Parent terms: is a glial cell migration
